Organism: Rattus norvegicus
Source: Rat Genome Database disease ontology annotations
Evidence codes: ISO sequence orthology

Genes annotated directly (1):
- F8: ISO from CTD PMID:11886462

Disease: Factor VIII Deficiency, Acquired
Identifier: DOID:9006035
Synonyms: factor 8 deficiency, acquired; hemophilia A, acquired
Parent terms: is a factor VIII deficiency
